Curated Gene Ontology annotations of one organism
Evidence codes: ISS sequence or structural similarity

hydroquinone:oxygen oxidoreductase activity (molecular function, GO:0052716)
- LAC (Laccase): enables, ISS

extracellular region (cellular component, GO:0005576)
- LAC: located in, ISS

Organism: Phlebia radiata
